GOBP_POSITIVE_REGULATION_OF_PROTEASOMAL_UBIQUITIN_DEPENDENT_PROTEIN_CATABOLIC_PROCESS
Mus musculus, MSigDB 2026.2.Mm, GO biological process

positive regulation of proteasomal ubiquitin-dependent protein catabolic process

Exact source: GO:0032436

Members (82):
Sh3rf2, Dvl1, Klhl40, Hamp2, Stub1, Plk2, Dab2, Gclc, Dnajb2, Csnk1a1, Axin2, Mapk9, Fbxo22, Atg7, Sirt1, Gsk3a, Psen1, Pias1, Pabir2, Trib2, Dda1, Rack1, Gsk3b, Axin1, Sumo1,
Bbs7, Prkn, Vcp, Zer1, Mapk8, Prickle1, Chfr, Rnf180, Psen2, Cdc20b, Trf, Csnk1d, Rbx1, Cdc20, Zyg11b, Socs4, Plk3, Pabir1, Socs5, Psmd10, Ddrgk1, Nub1, Paqr3, Nkd2, Il33,
Set, Aurka, Trib1, Hspa1b, Usp5, Clu, Ube2v2, Cbfa2t3, Sirt2, Mtor, Rchy1, Gabarap, Gba1, Sirt6, Cop1, Ccdc6, Hamp, Lrrk2, Trib3, Plk1, Sumo2, Nop53, Hspa1a, Zfand2a, Hspbp1,
Det1, Akt1, Fzr1, Csnk1e, Rad23a, Mdm2, Fbxw8
